# protein K69-linked ufmylation

Organism: Danio rerio
Source: Gene Ontology annotations
Aspect: biological process
Evidence codes: ISS sequence or structural similarity

A protein ufmylation process in which a polymer of the ubiquitin-like protein UFM1 is formed by linkages between lysine residues at position 69 of the UFM1 monomers, is added to a protein.

Genes annotated directly (2):
- ddrgk1 (DDRGK domain containing 1): involved in, ISS
- ufm1 (ubiquitin-fold modifier 1): involved in, ISS

Identifier: GO:1990592
Parent terms: is a protein polyufmylation
